tubular nephritis
Mus musculus, Mouse Genome Informatics, Mammalian Phenotype annotations of single-gene genotypes

inflammation of the renal tubules

Identifier: MP:0002704
Parent terms: is a kidney inflammation; is a abnormal renal tubule morphology

Genes whose perturbation gives this phenotype (6):
- Dcn (decorin): Dcn<tm1Ioz>/Dcn<tm1Ioz> PMID:11891213
- Maf (MAF bZIP transcription factor): Maf<Ofl>/Maf<Ofl> PMID:12620964
- Mdk (midkine): Mdk<tm1Tmu>/Mdk<tm1Tmu> PMID:15509530
- Spta1 (spectrin alpha, erythrocytic 1): Spta1<sph>/Spta1<sph> PMID:9373273
- Sptb (spectrin beta, erythrocytic): Sptb<ja>/Sptb<ja> PMID:9373273
- Wwtr1 (WW domain containing transcription regulator 1): Wwtr1<tm1Whun>/Wwtr1<tm1Whun> PMID:17251353
